prostaglandin F receptor activity (GO:0004958)
Mus musculus, miEAA, GO Annotations indirect mature

microRNAs (3):
mmu-miR-3102-3p mmu-miR-343 mmu-miR-3473c
